PMC6685260 F5
Homo sapiens, Enrichr library PFOCR Pathways 2023

Study: PMC6685260
Set type: genes read from a pathway figure of a published paper
Resource: https://pfocr.wikipathways.org/

Genes (10):
- CAT (catalase)
- AKT2 (AKT serine/threonine kinase 2)
- GABARAP (GABA type A receptor-associated protein)
- PGR (progesterone receptor)
- GNGT2 (G protein subunit gamma transducin 2)
- CHUK (component of inhibitor of nuclear factor kappa B kinase complex)
- GABARAPL2 (GABA type A receptor associated protein like 2)
- GNB1 (G protein subunit beta 1)
- GNAI3 (G protein subunit alpha i3)
- NRAS (NRAS proto-oncogene, GTPase)
